Cell type: Mature naive B cell, Spleen
Species: Mus musculus
Database: CellMarker 2.0
Cell Ontology: CL:0000788
Papers: Cloning and expression of murine Ig genes from single B cells. Journal of immunological methods 2009 (PMID 19716372)
Tissue: Spleen
Condition: normal

Marker genes (3):
- Cr2 (complement receptor 2): reported as CD21; experiment (PMID 19716372)
- Fcer1g (Fc receptor, IgE, high affinity I, gamma polypeptide): reported as CD23; experiment (PMID 19716372)
- Igkv14-126 (immunoglobulin kappa variable 14-126): reported as IgM; experiment (PMID 19716372)
